Organism: Danio rerio
Source: Gene Ontology annotations
Aspect: biological process
Evidence codes: IEA electronic annotation

Genes annotated directly (1):
- si:ch211-199g17.9 (si:ch211-199g17.9): involved in, IEA

Further genes annotated to more specific terms (5):
- bag6l (BCL2 associated athanogene 6, like)
- gb:ex154042 (expressed sequence EX154042)
- hormad1 (HORMA domain containing 1)
- sycp1
- trip13 (thyroid hormone receptor interactor 13)

GO term: synaptonemal complex organization
A process that is carried out at the cellular level which results in the assembly, arrangement of constituent parts, or disassembly of a synaptonemal complex. A synaptonemal complex is a proteinaceous scaffold formed between homologous chromosomes during meiosis.
Identifier: GO:0070193
Synonyms: synaptonemal complex organisation
Parent terms: is a chromosome organization
Child terms with annotated genes: synaptonemal complex assembly (6)
